Cell type: Mesenchymal-like cells, Brain
Species: Homo sapiens
Database: singleCellBase
Papers: Organoid single-cell genomic atlas uncovers human-specific features of brain development
Tissue: Brain

Markers, PMID 31619793 (37):
SOX10 COL5A1 LAMA4 SGCD COL6A3 ADAM12 COL1A1 AFAP1L2 COL1A2 INSC EDNRA ANXA1 RBMS3 LINC01198 DCN IGFBP7 COL5A2 ISLR PRRX1 SI2 FN1 CDC42EP5 ECM1 LPAR6 APOD
MPZ OLFML2A MGP COL3A1 POSTN BGN LUM NGFR DLC1 KANK4 S100B OGN
